# rRNA (uridine-C5-)-methyltransferase activity

Organism: Escherichia coli K-12
Source: Gene Ontology annotations
Aspect: molecular function
Evidence codes: IBA biological aspect of ancestor; IDA direct assay; IEA electronic annotation

Catalysis of the reaction: S-adenosyl-L-methionine + rRNA = S-adenosyl-L-homocysteine + rRNA containing C5-methyluridine.

Genes annotated directly (2):
- rlmC (23S rRNA m(5)U747 methyltransferase): enables, IBA; IEA
- rlmD (23S rRNA m(5)U1939 methyltransferase): enables, IDA PMID:11779873; IBA; IEA

Identifier: GO:0070041
Parent terms: is a C-methyltransferase activity; is a rRNA (uridine) methyltransferase activity
